Set: epithelial cell physiology variant
Species: Caenorhabditis elegans
Database: WormEnrichr library Phenotype AutoRIF
Set type: genes linked to the term through PubMed papers that mention both

Genes (10):
- dop-4 (Dopamine receptor 4)
- sol-2 (CUB domain-containing protein)
- sfa-1 (Branchpoint-bridging protein)
- glr-1 (Glutamate receptor 1)
- sol-1 (Suppressor of lurcher protein 1)
- mec-4 (Degenerin mec-4)
- deg-1 (Degenerin deg-1)
- mec-10 (Degenerin mec-10)
- dop-3 (Dopamine receptor 3)
- gld-1 (Female germline-specific tumor suppressor gld-1)
